# ventral part of CoP

Organism: Mus musculus (genes given as human orthologs)
Source: Harmonizome dataset Allen Brain Atlas Adult Mouse Brain Tissue Gene Expression Profiles
Set type: tissue
Association: gene-tissue associations by differential expression of gene across tissues
Measurement: gene expression by in situ hybridization

High expression (161):
VAMP4, OR2B11, FFAR3, UGDH, ZNF726, PSD4, DDX4, OR1J1, ANG, SPIN4, TTPA, ZNF175, ANKRD44, SLCO4C1, DSG4, GRIN2D, TRPM1, EFCAB7, ADAMTS3, AIRIM, LRR1, ZBTB11, GMNC, GSTCD, BMP4,
POLE, DRC1, TBC1D22A, ZNF580, BCL10, CD83, SUCLG2, CFAP141, ZFYVE16, GPR20, B3GAT3, SCG5, SPINK1, PPIE, PBK, BTBD16, ST3GAL6, HCRTR2, DNAAF19, NPAS1, MROH6, UGT2A2, DMBX1, PI15, CAVIN4,
GBP6, FCRL1, TMPRSS3, AGXT2, USH2A, RIBC1, FXYD3, RASSF1, ZNF23, CCDC78, PHEX, CAPRIN2, POFUT1, AGTRAP, NRIP2, TMIGD1, CSTF2, MPL, TACC3, ADAM17, CLMB, TM4SF1, ADGRV1, ZNF467, CDC7,
PIGL, ZBBX, PAX3, FAM89A, IL10, FEZ2, CREBZF, ODAD2, CDHR4, DMRT1, ZNF638, LGSN, AJUBA, TTN, OR2AG1, RNASEH2B, GPT2, CTPS1, MED1, NT5C2, OTOP3, CXCL6, KIF27, COL16A1, SLC13A2,
LEFTY2, OPALIN, TRNT1, PHAF1, SLC30A1, TUBGCP3, PKP1, APOC4, ABCC8, RFX7, RPL27A, MSL3, RBPMS2, BBOF1, BTN2A2, SPACA9, KRTAP13-2, FAM13C, COL15A1, RAB34, MASTL, CHORDC1, SV2A, CFAP20DC, HVCN1,
IRF6, ATR, VWA5B2, PLB1, HEXIM2, CA3, MTMR2, H2AJ, ARHGAP30, C2CD4C, MBOAT1, MICOS10, ZNF566, SNX3, PLD5, GARIN1B, ADRA2B, LRRCC1, EPHA8, TBC1D14, UCN, OR11H6, GPR35, NBAS, SNX30,
MUSK, TUFM, ATP2C1, MKRN1, PRSS21, ANGPTL3, SLC8A3, PITX2, DDX31, HTR2C, C14orf180

Low expression (197):
ROR1 OAS2 CEP152 PCDH8 CCDC122 TRIM27 ESR2 MMRN1 CST9L LVRN LRRC30 ACER1 FDXR ACADM POLI HFM1 STK26 NEURL1B LCLAT1 TOR1A RPL7L1 DHX40 NIPSNAP3A KLF11 ACOT9
PRKAB1 LMX1A SLC4A11 STX2 CCDC38 TM7SF2 OAS1 KPRP C1orf74 KRT31 ZNF672 LIN54 AADACL4 PCK2 LOC100129924 IL6 CYP2U1 LARS2 CNTD1 BET1L HIVEP3 REM2 PIBF1 CDKN2AIP C2orf68
ARMH1 STAT4 GCNT1 CABLES1 PEBP4 QRICH1 SDCBP2 MUCL3 NMT2 PRLHR KRT1 PPFIA2 ACTBL2 EGLN3 ADRA2A CCDC42 TNS4 APLF ANTXRL CDCA7 ARPC2 TMEM132C ERN1 NRXN1 TMEM117
CASQ1 THNSL2 SPMIP3 NEUROG2 TM9SF1 BLOC1S3 ISG20L2 RMND5B DAZ2 CEP295 DDAH2 KBTBD12 LRRC63 PARP2 UBA7 PCDHAC1 NSMCE1 QRFP TLR8 TOMM40 SLC17A2 AMER3 SULT1C2 CTBS CD28
ZBTB22 PCIF1 ACVR1C PBX1 MATCAP1 ZNF446 NRAS LRRC71 SSC4D FBXO48 POP1 SLC35E4 WNT3 ALG10 NUF2 SSMEM1 ZNF148 EPB41L5 DLX4 DPPA2 ZNF469 CHMP2B ARHGAP10 FGF8 TAL2
CD22 DNAJC16 KCNK4 AQP1 UNC119B OR2V2 TLE4 WDPCP HARS2 OTOL1 SCFD2 SERPINB2 MYH3 TAS2R13 ARTN PADI1 TMEM114 TBC1D8B KLHL15 ZNF408 TM2D2 PYROXD2 DUSP13B PCDHA2 SLC39A6
TMEM9B VMA22 DENND4C NR2C2AP IFI44L RCBTB2 TRIM72 DDB2 TBC1D25 SNTA1 POLR1F SH2D4A HSD3B1 CASP8 KCTD6 IPMK JMJD8 MFRP ZHX3 SPATA25 C10orf90 MYORG KATNBL1 C19orf38 SCN9A
NXPH2 SDR42E1 GTF3C4 METTL23 MRGPRG CELA2A SDR16C5 OR1L6 TIGD4 AAR2 JMJD4 INS NHEJ1 PSMD8 POF1B KLRG2 PEX11G SLC6A19 ARRDC2 FANK1 MSRB3 HUNK
